Organism: Homo sapiens
Source: GenCC gene-disease validity submissions

Genes (1):
- HAX1 (HCLS1 associated protein X-1): definitive (autosomal recessive, Ambry Genetics); strong (autosomal recessive, Labcorp Genetics (formerly Invitae)) PMID:17187068 PMID:19036076; supportive (autosomal recessive, Orphanet) PMID:17187068; definitive (autosomal recessive, G2P) PMID:17187068 PMID:18337561; 2 more

Disease: Kostmann syndrome
Identifier: MONDO:0012548
